# lung pleomorphic carcinoma

Organism: Rattus norvegicus
Source: Alliance of Genome Resources disease annotations
Evidence codes: IEA electronic annotation

A pleomorphic carcinoma that is characterized by the presence of malignant glandular or squamous cells associated with malignant giant and spindle cells and that is located in the lung.

Associated genes (2):
- Slc3a2 (solute carrier family 3 member 2): marker via orthology, IEA based on SLC3A2 (Hsa)
- Slc7a5 (solute carrier family 7 member 5): marker via orthology, IEA based on SLC7A5 (Hsa)

Identifier: DOID:0080899
Parent terms: is a lung carcinoma; is a pleomorphic carcinoma
